# LINC01823

Organism: Homo sapiens
Source: Enrichr library lncHUB lncRNA Co-Expression
Set type: genes whose expression correlates most with the named gene across public RNA-seq samples
Resource: https://amp.pharm.mssm.edu/lnchub/

Genes (100):
- LCK (LCK proto-oncogene, Src family tyrosine kinase)
- C4orf50 (chromosome 4 open reading frame 50)
- CD2 (CD2 molecule)
- ZFAND2B (zinc finger AN1-type containing 2B)
- SMG6 (SMG6 nonsense mediated mRNA decay factor)
- PPP2R3B (protein phosphatase 2 regulatory subunit B''beta)
- PSMB11 (proteasome subunit beta 11)
- C14orf93 (chromosome 14 open reading frame 93)
- CCR9 (C-C motif chemokine receptor 9)
- C22orf31 (chromosome 22 open reading frame 31)
- EPHB6 (EPH receptor B6)
- LAT (linker for activation of T cells)
- GUCY2F (guanylate cyclase 2F, retinal)
- LEF1 (lymphoid enhancer binding factor 1)
- SLAMF1 (signaling lymphocytic activation molecule family member 1)
- CCL25 (C-C motif chemokine ligand 25)
- NAT14 (N-acetyltransferase 14 (putative))
- MC5R (melanocortin 5 receptor)
- GRAP2 (GRB2 related adaptor protein 2)
- ADA (adenosine deaminase)
- RHBDL1 (rhomboid like 1)
- CD8B2 (CD8B family member 2)
- BEND5 (BEN domain containing 5)
- PRMT7 (protein arginine methyltransferase 7)
- PTCRA (pre T cell antigen receptor alpha)
- CD7 (CD7 molecule)
- CDKN2D (cyclin dependent kinase inhibitor 2D)
- ADAMTS17 (ADAM metallopeptidase with thrombospondin type 1 motif 17)
- TMIGD2 (transmembrane and immunoglobulin domain containing 2)
- KYAT1 (kynurenine aminotransferase 1)
- ARL16 (ARF like GTPase 16)
- PEMT (phosphatidylethanolamine N-methyltransferase)
- OR10R2 (olfactory receptor family 10 subfamily R member 2)
- PAX1 (paired box 1)
- CD3E (CD3 epsilon subunit of T-cell receptor complex)
- RNASEH2B (ribonuclease H2 subunit B)
- TZMP1 (transition zone microprotein 1)
- GMFG (glia maturation factor gamma)
- CCL19 (C-C motif chemokine ligand 19)
- TCF7 (transcription factor 7)
- CD1E (CD1e molecule)
- NEURL2 (neuralized E3 ubiquitin protein ligase 2)
- TMEM131L (transmembrane 131 like)
- CARMIL2 (capping protein regulator and myosin 1 linker 2)
- SH3TC1 (SH3 domain and tetratricopeptide repeats 1)
- BCL11B (BCL11 transcription factor B)
- RUFY4 (RUN and FYVE domain containing 4)
- PITHD1 (PITH domain containing 1)
- CD8B (CD8 subunit beta)
- LTB (lymphotoxin beta)
- IFI27L2 (interferon alpha inducible protein 27 like 2)
- TBC1D10C (TBC1 domain family member 10C)
- SH2D1A (SH2 domain containing 1A)
- CXorf49 (chromosome X open reading frame 49)
- SURF2 (surfeit 2)
- ZAP70 (zeta chain of T cell receptor associated protein kinase 70)
- COX7A1 (cytochrome c oxidase subunit 7A1)
- CCDC171 (coiled-coil domain containing 171)
- PNMA8B (PNMA family member 8B)
- FAM240C (family with sequence similarity 240 member C)
- PITPNM2 (phosphatidylinositol transfer protein membrane associated 2)
- CLEC1A (C-type lectin domain family 1 member A)
- CD8A (CD8 subunit alpha)
- ZBED2 (zinc finger BED-type containing 2)
- KRT32 (keratin 32)
- CD3G (CD3 gamma subunit of T-cell receptor complex)
- CD1C (CD1c molecule)
- UBASH3A (ubiquitin associated and SH3 domain containing A)
- TRAT1 (T cell receptor associated transmembrane adaptor 1)
- OXCT2 (3-oxoacid CoA-transferase 2)
- E2F2 (E2F transcription factor 2)
- FCAMR (Fc alpha and mu receptor)
- TBATA (thymus, brain and testes associated)
- HIC1 (HIC ZBTB transcriptional repressor 1)
- ELOVL4 (ELOVL fatty acid elongase 4)
- SH2D7 (SH2 domain containing 7)
- MZB1 (marginal zone B and B1 cell specific protein)
- LRTM2 (leucine rich repeat transmembrane protein 2)
- USP20 (ubiquitin specific peptidase 20)
- MTRFR (mitochondrial translation release factor in rescue)
- MED27 (mediator complex subunit 27)
- ATP6AP1L (ATPase H+ transporting accessory protein 1 like (pseudogene))
- GREP1 (glycine rich extracellular protein 1)
- PVRIG (PVR related immunoglobulin domain containing)
- CBFA2T3 (CBFA2/RUNX1 partner transcriptional co-repressor 3)
- FOXN1 (forkhead box N1)
- CD1B (CD1b molecule)
- CALML3 (calmodulin like 3)
- PASK (PAS domain containing serine/threonine kinase)
- CD247 (CD247 molecule)
- SEPTIN1 (septin 1)
- CD1A (CD1a molecule)
- GZMM (granzyme M)
- CD3D (CD3 delta subunit of T-cell receptor complex)
- SLCO5A1 (solute carrier organic anion transporter family member 5A1)
- SPATA25 (spermatogenesis associated 25)
- CIB2 (calcium and integrin binding family member 2)
- FLT3LG (fms related receptor tyrosine kinase 3 ligand)
- CTSV (cathepsin V)
- SIT1 (signaling threshold regulating transmembrane adaptor 1)
